IDH3B (Homo sapiens): relations recorded in curated interaction databases

IDH3B interacts with AARS2 (BioGRID) [PMID 34079125]; ADRB2 (BioGRID) [PMID 23798571]; ANLN (BioGRID) [PMID 31586073]; APBB1 (IntAct) [PMID 24284412]; ATF2 (BIND) [PMID 15546613]; ATXN2 (IntAct/BioGRID/HPRD) [PMID 16713569]; ATXN3 (BioGRID) [PMID 29111377]; AUH (BioGRID) [PMID 32877691]; BAG5 (BioGRID) [PMID 32850835]; BCL2L14 (IntAct/BioGRID) [PMID 30833792]; BIRC3 (BioGRID) [PMID 30948266]; BRD1 (BioGRID) [PMID 31753913]; C9orf78 (BioGRID) [PMID 35241646]; CARTPT (BioGRID) [PMID 33961781]; CASP3 (BioGRID) [PMID 26344197]; CCNF (BioGRID) [PMID 36114006]; CD274 (BioGRID) [PMID 32941674]; CDK9 (BioGRID) [PMID 27684187]; CEP164 (IntAct/BioGRID) [PMID 26638075]; CFTR (IntAct/BioGRID) [PMID 26618866, 36012204]; CHI3L1 (BioGRID) [PMID 33961781]; CLPP (IntAct/BioGRID) [PMID 26058080, 32628020]; CNTRL (IntAct/BioGRID) [PMID 26638075]; COX8A (BioGRID) [PMID 34079125]; CREBBP (BIND) [PMID 15616580].
IDH3B interacts with CS (BioGRID) [PMID 34079125]; CSNK1A1 (BioGRID) [PMID 27684187]; CTNNB1 (BioGRID) [PMID 27684187]; CUL7 (BioGRID) [PMID 24711643]; DARS1 (BioGRID) [PMID 35831314]; DBT (IntAct/BioGRID) [PMID 26186194, 28514442, 33961781]; DCX (BioGRID) [PMID 33961781]; E2F1 (BIND) [PMID 10766737, 11799067, 12808131]; E2F2 (BIND) [PMID 10766737]; E2F3 (BIND) [PMID 10766737]; E2F4 (BIND) [PMID 10766737, 11799067, 15525513, 15782160]; EGFR (BioGRID) [PMID 24797263]; EGLN3 (BioGRID) [PMID 26972000]; ELP3 (BIND) [PMID 15616580]; EP300 (BioGRID) [PMID 33742100]; ERBB2 (BIND) [PMID 15380516]; EZH2 (BioGRID) [PMID 36517590]; FBXO32 (BioGRID) [PMID 33462405]; FBXW7 (BioGRID) [PMID 33658012]; FHIP1A (IntAct) [PMID 34882091]; FHIP2B (IntAct) [PMID 34882091]; GATD3 (BioGRID) [PMID 32877691]; GDF3 (IntAct/BioGRID) [PMID 26186194, 28514442, 33961781]; GFM1 (BioGRID) [PMID 32877691]; GPD1 (IntAct/BioGRID) [PMID 28514442, 33961781].
IDH3B interacts with H3-3A (BIND) [PMID 15616580]; H3-3B (BIND) [PMID 15616580]; HIF1A (BioGRID) [PMID 27320910]; HSCB (IntAct/BioGRID) [PMID 28380382]; HSPD1 (IntAct/BioGRID) [PMID 29568061]; IDH1 (BioGRID) [PMID 26344197]; IDH2 (BioGRID) [PMID 26344197]; IDH3A (IntAct/BioGRID/HPRD) [PMID 10601238, 14555658, 26186194, 28514442, 33961781, 35831314]; IDH3G (IntAct/BioGRID/HPRD) [PMID 10677231, 14555658, 26186194, 28514442, 31536960, 33961781 and 1 more]; IFI35 (BIND) [PMID 15380516]; INS (BioGRID) [PMID 32457219]; IRF2 (IntAct/BioGRID) [PMID 30833792]; JUN (BIND/IntAct) [PMID 15546613, 25609649]; LATS1 (BioGRID) [PMID 36736316]; LATS2 (BioGRID) [PMID 36736316]; LGALS9 (BioGRID) [PMID 31995728]; LRRK2 (IntAct) [PMID 31046837]; MAPK6 (IntAct/BioGRID) [PMID 21900206]; MAPT (IntAct) [PMID 35063084]; MAX (BIND) [PMID 12808131]; MMS19 (BioGRID) [PMID 22678362]; MOV10 (BioGRID) [PMID 22658674]; MYC (BIND/IntAct/BioGRID) [PMID 12808131, 17314511, 29467282, 36424410]; NFATC2 (BioGRID) [PMID 27637333]; NPHP1 (IntAct/BioGRID) [PMID 26638075].
IDH3B interacts with NR3C1 (BioGRID) [PMID 31182584]; NT5C3A (IntAct/BioGRID) [PMID 30833792]; NTRK1 (BioGRID) [PMID 25921289]; NXF1 (BioGRID) [PMID 22658674]; OFD1 (IntAct/BioGRID) [PMID 26638075]; OTUB1 (IntAct/BioGRID) [PMID 26752685]; PCM1 (IntAct/BioGRID) [PMID 26638075]; PDHA1 (BioGRID) [PMID 34079125]; PDK1 (IntAct/BioGRID) [PMID 29568061]; PHLDA3 (IntAct) [PMID 17353931]; PIH1D1 (BioGRID) [PMID 28515276]; PLEKHA4 (BioGRID) [PMID 31091453]; POC5 (IntAct/BioGRID) [PMID 26638075]; POLR2A (BIND) [PMID 15899964]; PRKN (BioGRID) [PMID 35256949, 35509820]; PRMT1 (IntAct/HPRD) [PMID 16169070]; RAB35 (IntAct/HPRD) [PMID 16169070]; RBL2 (BIND) [PMID 10766737, 15525513]; RET (BioGRID) [PMID 26638075]; RHOG (BioGRID) [PMID 31871319]; RIGI (BioGRID) [PMID 32513696]; RPGRIP1L (IntAct/BioGRID) [PMID 26638075]; SMARCA4 (BIND) [PMID 15616580]; SNCA (BioGRID) [PMID 36634849]; STIP1 (BioGRID) [PMID 33239621].
IDH3B interacts with TAF1 (BIND) [PMID 12808131, 15899964]; TCTN3 (IntAct/BioGRID) [PMID 26638075]; TIPARP (BioGRID) [PMID 35439318]; TNFRSF10A (IntAct/BioGRID) [PMID 30833792]; TP53 (BioGRID) [PMID 23443559]; TRAP1 (BioGRID) [PMID 34079125]; TRIM14 (BioGRID) [PMID 29053956]; TRIM67 (BioGRID) [PMID 36215168]; TRMT61B (IntAct/BioGRID) [PMID 29568061]; ZRANB1 (BioGRID) [PMID 35944360].
IDH3B is affected by divalent metal cation (IntAct) [PMID 14555658, 14681455, 28098230].
IDH3B is in a complex with IDH3A (IntAct/CORUM) [PMID 14555658, 14681455, 28098230, 28139779]; IDH3G (IntAct/CORUM) [PMID 14555658, 14681455, 28098230, 28139779].